Gene list: 8305C
Species: Homo sapiens
Database: Harmonizome dataset CCLE Cell Line Gene Expression Profiles
Description: Human thyroid carcinoma cell line, established from the primary tumor of a 67-year-old woman with primary thyroid undifferentiated carcinoma. (BRENDA Tissue and Enzyme Source Ontology, BTO_0000919)
Set type: cell line
Association: gene-cell line associations by differential expression of gene across cell lines
Measurement: gene expression by microarray

High expression (194):
MAK16, TTI2, POFUT3, DYNLRB1, KCNAB1, ITCH, SIRPB1, EHD4, ELFN2, CCIN, FAM225A, ZHX3, G0S2, KAAG1, SIRPD, CAMK1G, RIN2, ANKS6, BNC1, H2BC9, SEC22B, PAEP, H2BC10, MT4, TSPAN18,
ACTN1, H2BC7, NSMCE3, H2BC6, NTNG1, GABBR2, CSNK1E, H2BC17, COL10A1, CCL11, WDR1, SH3RF3, AOX1, PPARD, MYCT1, NOSIP, H3C8, KCNK3, MYH9, DTD1, FN1, NPAS2, MICAL2, H1-2, MOSPD3,
BET1, SORCS2, XRN2, APBB2, ACO1, SCN1B, AHNAK, H2BC8, RAI14, ZNF175, PAX8, C14orf119, NOX5, S100A13, ENTREP2, H4C8, RRAGA, FAM167A, FIBIN, RNF122, IL33, EPHB1, LTBP4, TMEM51, PDPN,
MMP1, APCDD1L, CSF3, IL1B, FHOD3, CNIH3, TMSB10, MPP4, LOC100506271, THSD4, TOX2, COPG1, FRG2C, MAFF, PRKG2, SIPA1L3, PDCD1LG2, TSLIG3A, SMIM26, HSD11B1, GPR176, PKM, RBFOX2, ATL3, TMEM230,
CLEC11A, ARHGAP31, BPNT2, TMEM184B, TLN1, MXRA5, ANO7, GJB2, SLITRK4, NMT2, KIAA1549L, SIX1, RTL3, DOCK4, KCNC4, RAD21L1, SIRPA, H2BC12, OPCML, SWI5, RWDD2A, CSNK2A1, GPR4, CTSB, EFHD2,
TBC1D20, ERCC1, IL31RA, POLR1G, HOMER2, CREB3L2, AREL1, CHST1, FBLN7, KANK2, TSHZ3, TPBG, CLDN14, SEC23A, EVC, ADTRP, NTNG2, ANTXR2, LMAN1, NIBAN2, RTTN, H2AC8, MAPRE1, LTBP1, AKT1,
LOC100505622, ABL1, MSN, PLXNA4, QSOX1, GZMA, LOC100130938, CASK, ARHGAP22, NETO1, ARAP3, TGM2, RGCC, SERPIND1, TIE1, ZNRF1, TRAM2, TUBB6, SIX4, SNAP23, SCG5, DTWD1, PFN1, RRAS2, SLC20A1,
PRMT8, NTM, FBXW11, SPOCK1, CDCP1, PCDHB12, SAE1, TMEM50A, NOTCH2, ZFP64, IRAK2, EHD3, LGR5, PRKAG2, MPG, CDK17, KCNE5, ASAP1, UBA1

Low expression (317):
PPP1R3F, SNCG, ABCG8, TMPRSS5, SNHG15, EFHB, CFAP73, COXFA4L2, RBMXL2, NAA25, AACSP1, HNRNPA2B1, EFCAB6, FLT1, MRPL32, KIAA0319, ADCY4, KL, BLOC1S2, ABLIM2, NLGN3, TRAJ28, FRA10AC1, LINC00319, TNXB,
ANAPC7, REV3L, ISM2, GP1BA, LEFTY2, NRK, TMEM196, RBAK, PTGER3, ZNF556, SNAI3, LHX8, RRN3P3, RASGEF1A, PATL2, PRDM7, MMP11, KLF8, LRRC37A3, ATP11A, TTYH2, CFAP57, TMEM212, JTB, BIN2,
PPIA, ZRANB2-AS1, ARHGEF10L, GCNT4, LOC90834, SFXN5, NPHS1, CRYGN, LRRTM2, POPDC2, CDH19, LYZL4, TMED4, TIGD4, CLNK, CYCS, KRT72, EBI3, LYRM9, MYORG, PPA1, LOC440173, HOXD13, LOC100505782, MYCN,
LOC648987, SPAG5-AS1, BRAP, GRIP2, LRRC74A, GNAO1, METAP2, GALNTL5, CCAR1, PSD2, SULT1A1, ABLIM1, MRGPRF, ISCU, CARD9, PHOSPHO1, DNAH2, POU2AF1, MBD6, DLGAP3, GFRA1, SRSF12, TNNC1, SDK1, LOC728024,
KRR1, QRICH2, FGFR4, ANKRD45, RIMS3, CTNNA2, S1PR4, MYO3A, TMEM207, LOC644135, CAPS, FBXO2, GOLGA7B, ZNF540, NUP42, UNKL, TNNC2, LINGO1, HOXC8, SACK1E, DOT1L, CELF5, LIPF, PHF14, COLEC11,
LOC100507065, FRMPD4, CLEC7A, SPEM2, LOC100506446, CHDH, SNHG12, LOC401176, DLX4, COX15, APOE, SLC25A47, HKDC1, DUSP15, DNAH9, RSPH1, SLC60A1, LOC100505985, APC2, MPHOSPH10, WNT16, MAGEL2, ADAM1A, POU3F4, SCAF11,
ADRA2B, NEU4, SLC24A2, SEMG1, CDCA7L, LINC00113, STXBP5L, NHLH1, LINC00323, AIFM2, RCE1, H3C11, TKTL2, SLC1A2, PICK1, EDRF1, PRDM10-DT, ATP1A2, MAPKAPK5-AS1, SMTNL2, LOC100130705, GPR45, LOC285692, PLA2G3, STAR,
FBXW4, SCN7A, RAB40A, DRC8, SCNN1A, IGLV3-19, OPRK1, CGREF1, BICDL1, CEL, RBM26, KMT5C, WFDC5, ALDH3B2, TULP1, CRISP2, ADRB1, RABGGTB, LOC90784, CHRNB4, ANO9, PRR18, SPTBN4, LARP4, KIF16B,
HEXA-AS1, TRIAP1, LILRA4, SLC38A3, KCNE3, POLL, USP42, TEX11, SLC25A34, RFTN2, TMEM221, MROH6, SUSD2, FLACC1, DNAJB7, LOC284561, ZIC1, FAM53A, SPATA31F2P, LSM5, SASH3, LINC00612, PCDH17, LOC100506406, RSRC2,
MTNR1A, ADAM33, TMC8, IREB2, TNFRSF8, CIBAR1-DT, KRT24, SIT1, SFSWAP, HCG26, TRPV6, PRR29, TENM1, GON4L, SNORD104, CYP2A13, ZCCHC10, LINC00427, ENPEP, ASB8, FAM13B, SNX4, LINC02716, GAL3ST4, TDRP,
IQCE, AXDND1, SMIM19, C1QTNF4, REM1, HDIP1, ZMYM5, CNGA4, SYNGAP1, MFSD11, B3GNT3, LOC100128176, HES2, FAM170B, CACNA1C, GGCT, ARHGAP39, BORCS7, SLC29A3, KANSL2, TECTB, BHLHE22, TRAV24, RBBP6, CSF2RA,
BRD8, LEP, RBM46, FCN2, ANO1, TRIM17, ENPP7, TRAFD1, EDDM3A, ZNF92, LAT, PATE2, CPT1A, PPM1E, RPAP3, DCAF4L2, CIMIP4, SYCP2, MYLK4, DNAJB8-AS1, IGDCC3, SDAD1, DEFB1, LOC283335, EXOC3L4,
GARIN6, KCNT1, DNAJB8, MMP7, KCNA6, FLJ38379, SPIRE2, ADRA1A, SH3GL1P2, IGLON5, COQ5, ZP2, MYL7, FLJ30679, DCDC1, DGKZ, PEG3
